# Cornelia de Lange syndrome 1

Organism: Xenopus laevis
Source: Alliance of Genome Resources disease annotations
Evidence codes: IEA electronic annotation

A Cornelia de Lange syndrome characterized by facial dysmorphism, including low anterior hairline, arched eyebrows, synophrys, anteverted nares, maxillary prognathism, long philtrum, thin lips, and 'carp' mouth, in association with prenatal and postnatal growth retardation, impaired intellectual development, and, in many cases, upper limb anomalies that has material basis in heterozygous mutation in the NIPBL gene, which encodes a component of the cohesin complex, on chromosome 5p13.

Associated genes (2):
- nipbl.L (NIPBL, cohesin loading factor L homeolog): implicated via orthology, IEA based on NIPBL (Hsa)
- nipbl.S (NIPBL, cohesin loading factor S homeolog): implicated via orthology, IEA based on NIPBL (Hsa)

Identifier: DOID:0080505
Synonyms: CDLS1
Parent terms: is a autosomal dominant disease; is a Cornelia de Lange syndrome
